Organism: Mus musculus
Source: Enrichr library MGI Mammalian Phenotype 2017
Set type: genes associated with a phenotype

Genes (90):
Plxnd1, Gata4, Slit2, Aip, Ptk7, Daam1, Dnah5, Pdgfrb, Vangl2, Luzp1, Ift74, Ltbp1, Gldc, Smad6, Dvl2, Crkl, Robo1, Wnt5a, Kif7, Psen1, Cimap3, Mecom, Foxp1, Tmem67, Myh10,
Tbx1, Dock1, Zbtb14, Ptpn11, Rere, Tfap2a, Flna, Sox11, Cited2, Ece1, Pigv, Pskh1, Adamts6, Baz1b, Cfc1, Lefty1, Tgfb2, Tab1, Sema3c, Smarca4, Invs, Nek8, Nprl3, Cntrl, Pcsk6,
Dhrs3, Pds5a, Rxra, Edn1, Pcsk5, Dnm2, Jarid2, Mgrn1, Dvl3, Bmp10, Lefty2, Lama5, Fbln1, Dnah11, Hhex, Evl, Fgf15, Prdm1, Tll1, Pax3, Ssr1, Mrtfb, Nf1, Pitx2, Qrich1,
Zic3, Fgfr2, Gja5, Zfpm2, Odad2, Mapk7, Jmjd6, Bicc1, Pkd1, Arid2, Gpc3, Pnn, Mmp21, Gbx2, Sufu

Set: MP:0000284 double outlet right ventricle
